Organism: Rattus norvegicus
Source: Rat Genome Database disease ontology annotations
Evidence codes: ISO sequence orthology; ISS sequence or structural similarity

Genes annotated directly (3):
- F2 (coagulation factor II, thrombin): treatment, ISO PMID:26635073
- F9 (coagulation factor IX): ISO from OMIM; ISO from ClinVar PMID:10090477; ISO PMID:2041805; 5 more | treatment, ISO PMID:20351275; ISO PMID:21122306
- F8 (coagulation factor VIII): ISO from ClinVar PMID:10519986

Disease: hemophilia B
A hemophilia that has material basis in Factor IX deficiency, which makes coagulation much more prolonged. The disease is inherited as an X-linked recessive trait.
Identifier: DOID:12259
Synonyms: Christmas disease; congenital factor IX deficiency; congenital factor IX disorder; F9 deficiencies; F9 Deficiency; factor IX deficiencies
Parent terms: is a hemophilia; is a X-linked recessive disease; is a hemorrhagic disease; is a Inherited Blood Coagulation Disease; is a Coagulation Protein Disorders
